Citrobacter rodentium: curated Gene Ontology annotations
Source: UniProt-GOA
Evidence codes: EXP inferred from experiment; IDA direct assay; IMP mutant phenotype; ISS sequence or structural similarity

extracellular region (cellular component, GO:0005576)
- nleB (Protein-arginine N-acetylglucosaminyltransferase NleB): located in, EXP PMID:16552063
- nleG7 (Probable E3 ubiquitin-protein ligase NleG7): located in, EXP PMID:36511702
- nleG1 (Probable E3 ubiquitin-protein ligase NleG1): located in, EXP PMID:36511702
- nleG8 (E3 ubiquitin-protein ligase NleG8): located in, EXP PMID:36511702

host cell (cellular component, GO:0043657)
- nleB: located in, IDA PMID:16552063

host cell cytoplasm (cellular component, GO:0030430)
- nleG7: located in, ISS
- nleG1: located in, ISS
- nleG8: located in, EXP PMID:36511702

glycosyltransferase activity (molecular function, GO:0016757)
- nleB: enables, IDA PMID:23332158; enables, IDA PMID:27387501

protein-arginine N-acetylglucosaminyltransferase activity (molecular function, GO:0106362)
- nleB: enables, IDA (has input UniProtKB:Q13158; has input UniProtKB:P04406) PMID:28522607; enables, IDA (has input UniProtKB:Q15628; part of symbiont-mediated perturbation of host programmed cell death) PMID:23955153; enables, IDA (has input UniProtKB:Q15628) PMID:28860194

toxin activity (molecular function, GO:0090729)
- nleB: enables, IDA PMID:16552063; enables, IDA PMID:23955153; enables, IDA PMID:26883593

ubiquitin protein ligase activity (molecular function, GO:0061630)
- nleG7: enables, ISS
- nleG1: enables, ISS
- nleG8: enables, EXP PMID:36511702

symbiont-mediated perturbation of host cell endomembrane system (biological process, GO:0052025)
- nleA (Non-LEE encoded effector A): involved in, EXP PMID:18005731; involved in, EXP PMID:22432415

symbiont-mediated perturbation of host defense response (biological process, GO:0052031)
- nleB: involved in, IDA PMID:24025841; involved in, IDA PMID:27387501

symbiont-mediated perturbation of host programmed cell death (biological process, GO:0052040)
- nleB: involved in, IDA PMID:28522607; involved in, IDA PMID:24025841

symbiont-mediated suppression of host NF-kappaB cascade (biological process, GO:0085034)
- nleB: involved in, IDA PMID:23332158
